# NONMMUG030468

Organism: Mus musculus
Source: miEAA, NPInter mature

microRNAs (12):
mmu-miR-106a-5p, mmu-miR-106b-5p, mmu-miR-17-5p, mmu-miR-20a-5p, mmu-miR-20b-5p, mmu-miR-291a-3p, mmu-miR-294-3p, mmu-miR-295-3p, mmu-miR-302b-3p, mmu-miR-302c-3p, mmu-miR-302d-3p, mmu-miR-31-5p
